# Intussusception

Organism: Homo sapiens
Source: Human Phenotype Ontology gene annotations

An abnormality of the intestine in which part of the intestine invaginates (telescopes) into another part of the intestine.

Genes with this phenotype in their diseases (10):
- STK11 (serine/threonine kinase 11): Peutz-Jeghers syndrome (OMIM:175200, 2/2)
- STAT1 (signal transducer and activator of transcription 1): autoimmune enteropathy and endocrinopathy - susceptibility to chronic infections syndrome (OMIM:614162, 2/5)
- ARID1B (AT-rich interaction domain 1B): Coffin-Siris syndrome 1 (OMIM:135900)
- SPINK5 (serine peptidase inhibitor Kazal type 5): Netherton syndrome (OMIM:256500, 1/1)
- BMPR1A (bone morphogenetic protein receptor type 1A): juvenile polyposis syndrome (OMIM:174900, occasional); Hereditary mixed polyposis syndrome (ORPHA:157794, occasional); Juvenile polyposis of infancy (ORPHA:79076, occasional)
- EFEMP2 (EGF-like fibulin extracellular matrix protein 2): cutis laxa, autosomal recessive, type 1B (OMIM:614437, 1/1)
- GREM1 (gremlin 1, DAN family BMP antagonist): Hereditary mixed polyposis syndrome (ORPHA:157794, occasional)
- PDGFRA (platelet derived growth factor receptor alpha): polyps, multiple and recurrent inflammatory fibroid, gastrointestinal (OMIM:175510)
- PTEN (phosphatase and tensin homolog): Juvenile polyposis of infancy (ORPHA:79076, occasional)
- SMAD4 (SMAD family member 4): juvenile polyposis syndrome (OMIM:174900, occasional)

Further genes annotated to more specific terms (1):
- UNC45A (unc-45 myosin chaperone A)

Identifier: HP:0002576
Parent terms: is a Abnormal intestine morphology
Child terms with annotated genes: Ileoileal intussusception (1)
